D-glycericacidemia pathway
Rattus norvegicus, Rat Genome Database Pathway Ontology annotations

A very rare autosomal recessive condition resulting from alterations in glycerolipid metabolism due to defects in the glycerate kinase (GLYCTK) gene.

Identifier: PW:0002212
Synonyms: D-glycericacidemia disease pathway
Parent terms: is a inborn error of carbohydrate metabolism pathway
Evidence codes: ISO sequence orthology

Genes annotated directly: ISO from SMPDB (13):
Agpat1 Akr1b1 Aldh3a1 Dgka Gk Glyctk Gpam Gpd1 Gpd2 Lipc Lpl Plpp1 Plpp2
